# Dlx5 (distal-less homeobox 5)

Organism: Mus musculus
Source: DoRothEA, low-confidence levels D and E
Confidence scale: A (highest, curated) to E (lowest, predicted from motifs or co-expression)

Confidence E, positive mode of regulation (36):
Bcl11b, Bpifc, Cdsn, Dlx1, Dlx3, Dlx6, Dmrt3, Fbxo17, Foxd3, Foxf2, Grid2, Hs3st6, Ibsp, Igfbp3, Irs2, Kctd1, Ldaf1, Lgi4, Ly6g6c, Meis3, Mmp17, Myc, Ncam1, Notum, Ppp2r2c,
Rflna, Runx2, Sdr16c5, Slc35f2, Sorcs1, Sulf2, Tgm5, Tmem26, Tmem39b, Trim7, Wfikkn2
